Regulator: FOXP2 (forkhead box P2)
Species: Homo sapiens
Database: RegNetwork

Targets (8):
- NKX2-1 (NK2 homeobox 1)
- SRPX (sushi repeat containing protein X-linked)
- FOXP1 (forkhead box P1)
- MET (MET proto-oncogene, receptor tyrosine kinase)
- CNTNAP2 (contactin associated protein 2)
- PLAUR (plasminogen activator, urokinase receptor)
- FOXP4 (forkhead box P4)
- SRPX2 (sushi repeat containing protein X-linked 2)
